# abnormal circadian regulation of heart rate

Organism: Mus musculus
Source: Mouse Genome Informatics, Mammalian Phenotype annotations of single-gene genotypes

anomaly in the process in which an organism modulates its heart rate at different values with a regularity of approximately 24 hours

Genes whose perturbation gives this phenotype (6):
- Clock (clock circadian regulator): Clock<m1Jt>/Clock<m1Jt> PMID:17360665
- Bmal1 (basic helix-loop-helix ARNT like 1): Bmal1<tm1Bra>/Bmal1<tm1Bra> PMID:17360665
- Idua (iduronidase, alpha-L): Idua<tm1Efn>/Idua<tm1Efn> PMID:15979918
- Ptgs1 (prostaglandin-endoperoxide synthase 1): Ptgs1<tm1Unc>/Ptgs1<tm1Unc> PMID:15883230
- Npy2r (neuropeptide Y receptor Y2): Npy2r<tm1Pern>/Npy2r<tm1Pern> PMID:10502824
- Tph2 (tryptophan hydroxylase 2): Tph2<tm1Bdr>/Tph2<tm1Bdr> PMID:19520831

Identifier: MP:0011021
Synonyms: abnormal circadian regulation of heart contraction rate
Parent terms: is a abnormal heartbeat
